Organism: Homo sapiens
Source: miEAA, miRWalk GO mature

microRNAs (4):
- hsa-miR-124-3p
- hsa-miR-335-5p
- hsa-miR-484
- hsa-miR-7-5p

microRNA set: GO0010815 bradykinin catabolic process
